Term: physical disorder
Species: Homo sapiens
Database: DISEASES (Jensen lab), knowledge channel; confidence from 1 to 5
Description: A disease that has material basis in a genetic abnormality, error with embryonic development, infection or compromised intrauterine environment.
Identifier: DOID:0080015
Synonyms: congenital disorder
Parent terms: is a disease
Child terms with annotated genes: congenital hypothyroidism (22); congenital stationary night blindness (15); visceral heterotaxy (28); congenital muscular dystrophy (31); orofacial cleft (12); congenital generalized lipodystrophy (6); severe congenital neutropenia (9); congenital bile acid synthesis defect (2); spondyloepiphyseal dysplasia with congenital joint dislocations (1); congenital stromal corneal dystrophy (1); autosomal recessive congenital ichthyosis (13); congenital central hypoventilation syndrome (1); T-cell immunodeficiency, congenital alopecia, and nail dystrophy (1); congenital diarrhea (2); neural tube defect (4); congenital myopathy 4A (6); congenital fibrosis of the extraocular muscles (4); nonsyndromic congenital nail disorder (2); arthrogryposis multiplex congenita (8); congenital mirror movement disorder (3); congenital leptin deficiency (1); large congenital melanocytic nevus (2); congenital contractural arachnodactyly (1); congenital sucrase-isomaltase deficiency (1); cryptophthalmia (3); congenital bilateral absence of vas deferens (1); MLS syndrome (1); severe congenital encephalopathy due to MECP2 mutation (1); blepharophimosis (3); Klippel-Feil syndrome (4); imperforate anus (6); hypospadias (4); polydactyly (13); congenital hypoplastic anemia (48); Silver-Russell syndrome (5); Leber congenital amaurosis (28); congenital heart disease (114); myotonia congenita (1); congenital afibrinogenemia (3); congenital nervous system abnormality (113); congenital myasthenic syndrome (26); congenital diaphragmatic hernia (3); congenital structural myopathy (15); congenital disorder of glycosylation (57); congenital hemolytic anemia (44); Congenital Foot Deformities (8); congenital nystagmus (1)

Genes annotated directly: confidence 5, MedlinePlus (99):
- JAGN1 (jagunal vesicle mediated transporter 1)
- CABP4 (calcium binding protein 4)
- NEDD4L (NEDD4 like E3 ubiquitin protein ligase)
- FLNA (filamin A)
- LEP (leptin)
- FGB (fibrinogen beta chain)
- VPS45 (vacuolar protein sorting 45 homolog)
- DCN (decorin)
- WAS (WASP actin nucleation promoting factor)
- GPR101 (G protein-coupled receptor 101)
- FGG (fibrinogen gamma chain)
- HAX1 (HCLS1 associated protein X-1)
- ZFPM2 (zinc finger protein, FOG family member 2)
- MTHFR (methylenetetrahydrofolate reductase)
- FGF8 (fibroblast growth factor 8)
- RPS27A (ribosomal protein S27a)
- ABCA12 (ATP binding cassette subfamily A member 12)
- FOXN1 (forkhead box N1)
- SLC26A4 (solute carrier family 26 member 4)
- GDF3 (growth differentiation factor 3)
- TCIRG1 (T cell immune regulator 1, ATPase H+ transporting V0 subunit a3)
- CDKN1C (cyclin dependent kinase inhibitor 1C)
- CERS3 (ceramide synthase 3)
- CCDC78 (coiled-coil domain containing 78)
- STX3 (syntaxin 3)
- FRMD7 (FERM domain containing 7)
- PRPH2 (peripherin 2)
- FBN2 (fibrillin 2)
- TUBB2B (tubulin beta 2B class IIb)
- FAAP100 (FA core complex associated protein 100)
- SHROOM3 (shroom family member 3)
- KIF21A (kinesin family member 21A)
- CYP4F22 (cytochrome P450 family 4 subfamily F member 22)
- NRAS (NRAS proto-oncogene, GTPase)
- TFAP2B (transcription factor AP-2 beta)
- HSD3B7 (hydroxy-delta-5-steroid dehydrogenase, 3 beta- and steroid delta-isomerase 7)
- CRELD1 (CRELD disulfide isomerase 1)
- H19 (H19 imprinted maternally expressed transcript)
- TPM3 (tropomyosin 3)
- DISP1 (dispatched RND transporter family member 1)
- PHOX2B (paired like homeobox 2B)
- CHST3 (carbohydrate sulfotransferase 3)
- SI (sucrase-isomaltase)
- MYO5B (myosin VB)
- MYH7 (myosin heavy chain 7)
- SPEG (striated muscle enriched protein kinase)
- DNAI1 (dynein axonemal intermediate chain 1)
- RPL36 (ribosomal protein L36)
- RSPO4 (R-spondin 4)
- HMGA2 (high mobility group AT-hook 2)
- PNPLA1 (patatin like domain 1, omega-hydroxyceramide transacylase)
- BRAF (B-Raf proto-oncogene, serine/threonine kinase)
- MEOX1 (mesenchyme homeobox 1)
- TPM2 (tropomyosin 2)
- ALOXE3 (arachidonate epidermal lipoxygenase 3)
- FGA (fibrinogen alpha chain)
- NAT10 (N-acetyltransferase 10)
- GFI1 (growth factor independent 1 transcriptional repressor)
- CFTR (CF transmembrane conductance regulator)
- SESN1 (sestrin 1)
- TGM1 (transglutaminase 1)
- NTN1 (netrin 1)
- NIPAL4 (NIPA like domain containing 4)
- DNAH5 (dynein axonemal heavy chain 5)
- G6PC3 (glucose-6-phosphatase catalytic subunit 3)
- CLCN1 (chloride voltage-gated channel 1)
- CASP14 (caspase 14)
- SELENON (selenoprotein N)
- TUBB3 (tubulin beta 3 class III)
- DNM2 (dynamin 2)
- FZD6 (frizzled class receptor 6)
- MSX2 (msh homeobox 2)
- PHOX2A (paired like homeobox 2A)
- DNAH11 (dynein axonemal heavy chain 11)
- MYO18B (myosin XVIIIB)
- RYR1 (ryanodine receptor 1)
- CSF3R (colony stimulating factor 3 receptor)
- RPS15 (ribosomal protein S15)
- LIPN (lipase family member N)
- RPL31 (ribosomal protein L31)
- IGF2 (insulin like growth factor 2)
- TTN (titin)
- FOXH1 (forkhead box H1)
- PLEC (plectin)
- FANCM (FA complementation group M)
- HCCS (holocytochrome c synthase)
- MECP2 (methyl-CpG binding protein 2)
- ACTA1 (actin alpha 1, skeletal muscle)
- CRIPTO (cripto, EGF-CFC family member)
- PLAG1 (PLAG1 zinc finger)
- GDF1 (growth differentiation factor 1)
- ELANE (elastase, neutrophil expressed)
- ALX4 (ALX homeobox 4)
- MTM1 (myotubularin 1)
- ALOX12B (arachidonate 12-lipoxygenase, 12R type)
- BIN1 (bridging integrator 1)
- DCC (DCC netrin 1 receptor)
- AKR1D1 (aldo-keto reductase family 1 member D1)
- ARFGEF2 (ARF guanine nucleotide exchange factor 2)

Genes annotated directly: confidence 4, UniProtKB-KW (199):
KATNB1, CNGA3, SLC19A1, CIROZ, ALG9, KIF14, VMA22, TPI1, TMTC3, ALG14, CEP85L, GLIS3, ITGA7, ANKLE2, TBX20, SNAP25, DPM3, PLCH1, CENPE, NPHP1, GATA6, PGK1, CAMSAP1, SLC39A8, ALG2,
EDEM3, MAGT1, TBL1X, NCAPH, PREPL, CACNA1F, NCAPD3, B3GLCT, TCF4, HBA2, MPDU1, TRIP4, COL13A1, STT3B, PRUNE1, GET4, FGFR1, GMPPB, IGSF1, CASP2, LAMB1, DHRSX, TMX2, RPS15A, PCDH12,
GALNT2, SAG, GRK1, ATP11C, AMMECR1, GSS, KCNJ6, COL12A1, MYO9A, STT3A, SASS6, GALNT11, GNAT1, SRD5A3, LRP4, G6PD, CHKB, BUB1, SLC25A1, RHO, DPM1, PDE6B, LMNB1, GNB3, HBB,
PIEZO1, ALG13, COG6, PKD1L1, MFSD2A, QARS1, VMA12, MPI, VPS4A, MYO7A, TUBG1, TUBGCP4, B4GALT1, COG7, NYX, ALG8, ATP6AP2, APC2, COG3, PGM1, CD59, STAG2, KMT2D, CDON, KIF2A,
PNKP, COG8, FUT8, CTU2, DDOST, ALDOA, CFAP52, CFAP45, NUS1, BET1, TMEM165, WDR19, COG1, SLC35A1, GSR, CAD, DPAGT1, NCAPD2, VAMP1, STX5, FCSK, RRP7A, CNOT1, RPL35, RPL18,
CDK5, PHC1, HBA1, RFT1, NDE1, TLL1, SSR4, SLC5A7, SDCCAG8, TUBB4B, CPOX, CAMLG, NKX2-1, LPIN2, TUBGCP2, GIPC1, NPHP4, DPM2, DAND5, COG2, CIT, RHAG, CTNNA2, HK1, INPP5K,
SLC18A3, ACSL4, KCNN4, ATP6AP1, CEP135, MNS1, CRADD, TRAPPC14, MACF1, FOXE1, COPB2, COL6A3, NUP37, GOSR2, SLC35C1, SLC2A1, ALG9-2, LMNB2, ACTC1, EML1, MGAT2, MYH6, CDK6, ALG1, HEATR3,
ALG6, SYT2, ZNF335, GPI, PCYT1A, SLC37A4, TP73, KCNE5, COL6A2, ALG11, BPGM, COL6A1, COG4, ADA, IFT54, CIROP, GGPS1, ALG3, EPB41, AK1, GCLC, WDFY3, PDCD6IP, IRS4

Genes annotated directly: confidence 5, MedlinePlus | confidence 4, UniProtKB-KW (151):
CRPPA, GATA4, CITED2, LCA5, ASPM, RPL11, POMT1, LEFTY2, LRIT3, PAX8, SCN4A, POMK, FANCA, PMM2, AGRN, RPS24, NODAL, RPL35A, BRCA1, SPTB, KCNJ13, FANCG, SPATA7, SEC23B, CRB1,
TG, FANCD2, RPE65, RPS26, TRPM1, ALG12, RAD51C, GPR179, PAFAH1B1, GRM6, FANCF, POMGNT1, ACVR2B, CEP290, MCPH1, LRAT, CHRNA1, RPL5, XRCC2, RPGRIP1, NKX2-5, RPS29, LAMA2, RELN, RAD51,
RPL27, BSCL2, FANCL, CAV1, RPS19, LARGE1, FKTN, SLC5A5, AIPL1, AGPAT2, KIF23, DOLK, RD3, ARX, CPAP, CHAT, FANCB, UBE2T, SLC4A1, COG5, MMP21, CAVIN1, RAPSN, GATA1, FANCI,
CDK5RAP2, B3GALNT2, DUOX2, CHRNB1, BRIP1, RXYLT1, RPS27, TSHB, SIX3, TSHR, POMT2, CHRND, ZIC2, TULP1, RPS28, DUOXA2, CFC1, RACGAP1, IMPDH1, ZIC3, RDH12, SHH, CHRNE, DAG1, LMNA,
MAD2L2, ERCC4, FANCE, TUBA1A, RPS7, ANK1, NMNAT1, SPTA1, GLI2, RPL15, CDIN1, TRHR, POMGNT2, RPS17, CFAP53, CDAN1, BRCA2, FANCC, CRX, B4GAT1, PALB2, PKLR, KLF1, GFPT1, MUSK,
SLX4, TGIF1, GDF6, WDR62, SLC35A2, KNL1, SLC24A1, RFWD3, IYD, PTCH1, RPL26, USP45, EPB42, RPS10, STIL, COLQ, TPO, CEP152, GUCY2D, SMAD2, FKRP, DOK7, IQCB1, DCX, THRA,
TSR2

Further genes annotated to more specific terms (146):
A2ML1, AADAC, ABCA2, ABCB7, ABHD5, ACTB, ACTG1, AKAP9, ANK2, ATRX, BAG3, BCOR, BLM, BUB1B, CACNA1C, CALM1, CALM2, CALM3, CASK, CAV3, CDH1, CEP120, CEP57, COL2A1, COMT,
CRK, CRYAB, CSPP1, CTNNA3, CTNND1, DES, DSC2, DSG2, DSP, DTNA, DYNC2H1, DYNC2I1, DYNC2I2, EFTUD2, EHMT1, EZH2, FBN1, FGD1, FGFR2, FLNB, FLNC, FOXL2, FRAS1, FREM2, GJA1,
GLI3, GPC3, GPC4, GRHL3, GRIP1, HCN4, HOXA13, HSPB8, IFT140, IFT172, IFT80, IRF6, JAG1, JUP, KAT6B, KCNE1, KCNE2, KCNH2, KCNJ2, KCNJ5, KCNQ1, KCTD1, KRAS, LBR, LDB3,
LRP2, LZTR1, MAP2K1, MAP2K2, MED12, MIB1, MID1, MIR17HG, MKKS, MYBPC1, MYBPC3, MYCN, MYH3, MYOT, NOG, NOTCH2, NOTCH3, NSDHL, OFD1, PCNT, PHGDH, PIGA, PKP2, PLN, PMP22,
PRDM16, PRKAG2, PTPN11, RAF1, RASA2, RECQL4, RIT1, RRAS, RYR2, SALL1, SCN4B, SCN5A, SHOX, SLC9A6, SMAD3, SMARCA2, SNTA1, SOS1, SOS2, SPECC1L, SPINK5, SRCAP, STAC3, TAFAZZIN, TBX1,
TBX5, TGFB2, TGFB3, TGFBR1, TGFBR2, TMEM43, TNNI2, TNNT2, TNNT3, TP63, TPM1, TRIP13, TTC21B, TXNL4A, UBA1, UBE3B, UPF3B, VPS13B, WDR35, YWHAE, ZEB2
